Organism: Xenopus laevis
Source: Alliance of Genome Resources disease annotations
Evidence codes: IEA electronic annotation

Associated genes (4):
- col7a1.L (collagen type VII alpha 1 chain L homeolog): implicated via orthology, IEA based on COL7A1 (Hsa)
- col7a1.S (collagen type VII alpha 1 chain S homeolog): implicated via orthology, IEA based on COL7A1 (Hsa)
- mmp1.L (matrix metallopeptidase 1 L homeolog): implicated via orthology, IEA based on MMP1 (Hsa)
- mmp1.S (matrix metallopeptidase 1 S homeolog): implicated via orthology, IEA based on MMP1 (Hsa)

Disease: epidermolysis bullosa dystrophica
An epidermolysis bullosa that is characterized by formation of recurrent blisters secondary to minor trauma in the skin and mucosa, especially in the hands, feet, knees, and elbows, and has material basis in mutation in COL7A1 gene, which encodes a protein that assists assembly of type VII collagen.
Identifier: DOID:4959
Synonyms: dystrophic epidermolysis bullosa; dystrophic epidermolysis bullosas; EBR1; RDEB
Parent terms: is a epidermolysis bullosa; is a collagen disease
Child terms with annotated genes: autosomal dominant dystrophic epidermolysis bullosa (2); pretibial dystrophic epidermolysis bullosa (2); transient bullous dermolysis of the newborn (2)
